# IMP3

Organism: Homo sapiens
Source: miEAA, NPInter mature

microRNAs (32):
hsa-miR-1178-3p, hsa-miR-1208, hsa-miR-124-3p, hsa-miR-1268a, hsa-miR-1304-5p, hsa-miR-145-3p, hsa-miR-181a-3p, hsa-miR-181d-5p, hsa-miR-1825, hsa-miR-1972, hsa-miR-3130-3p, hsa-miR-3167, hsa-miR-323a-3p, hsa-miR-4261, hsa-miR-4328, hsa-miR-449b-3p, hsa-miR-452-3p, hsa-miR-455-3p, hsa-miR-487b-3p, hsa-miR-491-3p, hsa-miR-506-3p, hsa-miR-520d-3p, hsa-miR-524-3p, hsa-miR-548e-3p, hsa-miR-548x-3p,
hsa-miR-561-3p, hsa-miR-622, hsa-miR-628-3p, hsa-miR-665, hsa-miR-876-3p, hsa-miR-885-3p, hsa-miR-941
